# Cancer cell, Large intestine, Colorectal Cancer

Organism: Homo sapiens
Source: CellMarker 2.0
Tissue: Large intestine
Condition: Colorectal Cancer

Marker genes (1):
- cytokeratin 20: experiment (PMID 35080810)

Cell Ontology: CL:0001064
Papers: Cancer-associated fibroblasts at the unfavorable desmoplastic stroma promote colorectal cancer aggressiveness: Potential role of ADAM9. International journal of cancer 2022 (PMID 35080810)
